Organism: Sus scrofa
Source: miEAA, miRBase Seed family mature

microRNAs (1):
- ssc-miR-615

microRNA set: CCGAGCC
